# Gnathostomata

Organism: Rattus norvegicus
Source: miEAA, MirGeneDB node locus precursor

microRNAs (124):
- rno-mir-129-2
- rno-mir-30b
- rno-mir-153
- rno-mir-15a
- rno-mir-125b-2
- rno-mir-30c-2
- rno-mir-139
- rno-mir-146a
- rno-mir-148a
- rno-mir-124-2
- rno-mir-449a
- rno-mir-218a-1
- rno-mir-363
- rno-mir-93
- rno-mir-221
- rno-mir-18a
- rno-mir-33
- rno-let-7f-1
- rno-mir-99b
- rno-mir-103-2
- rno-mir-20b
- rno-mir-20a
- rno-mir-24-2
- rno-mir-301b
- rno-mir-129-1
- rno-let-7e
- rno-mir-133b
- rno-mir-152
- rno-mir-130b
- rno-mir-497
- rno-mir-133a
- rno-let-7i
- rno-mir-30d
- rno-mir-181b-2
- rno-mir-30e
- rno-mir-19b-2
- rno-mir-17-2
- rno-mir-199a
- rno-mir-196a
- rno-mir-150
- rno-mir-10b
- rno-mir-9a-1
- rno-mir-128-1
- rno-mir-181c
- rno-mir-1306
- rno-mir-146b
- rno-let-7c-2
- rno-let-7d
- rno-mir-10a
- rno-mir-140
- rno-mir-135a
- rno-mir-206
- rno-mir-211
- rno-let-7b
- rno-mir-219a-1
- rno-mir-92b
- rno-mir-181d
- rno-mir-24-1
- rno-mir-25
- rno-mir-30a
- rno-mir-17-1
- rno-mir-181b-1
- rno-mir-23a
- rno-mir-27b
- rno-mir-26b
- rno-mir-219a-2
- rno-mir-449c
- rno-let-7a-1
- rno-mir-19a
- rno-mir-29b-1
- rno-mir-34a
- rno-mir-181a-1
- rno-mir-27a
- rno-mir-218a-2
- rno-mir-214
- rno-mir-100
- rno-mir-98
- rno-mir-15b
- rno-mir-92a-1
- rno-mir-103-1
- rno-mir-190b
- rno-mir-26a
- rno-let-7g
- rno-mir-191a
- rno-mir-301a
- rno-mir-32
- rno-mir-181a-2
- rno-mir-204
- rno-mir-9a-3
- rno-mir-99a
- rno-mir-130a
- rno-mir-7a-1
- rno-mir-107
- rno-mir-29a
- rno-mir-125a
- rno-mir-135b
- rno-let-7a-2
- rno-mir-7a-2
- rno-mir-7b
- rno-mir-222
- rno-mir-124-3
- rno-mir-34c
- rno-mir-9a-2
- rno-mir-137
- rno-mir-30c-1
- rno-mir-124-1
- rno-mir-106b
- rno-mir-128-2
- rno-mir-205
- rno-mir-19b-1
- rno-let-7f-2
- rno-mir-195
- rno-mir-148b
- rno-mir-142
- rno-mir-16
- rno-mir-196c
- rno-mir-34b
- rno-mir-125b-1
- rno-let-7c-1
- rno-mir-92a-2
- rno-mir-23b
- rno-mir-1
- rno-mir-425
- rno-mir-1b
